Organism: Homo sapiens
Source: Enrichr library Rummagene transcription factors
Set type: gene sets mined from supplementary tables of open-access papers
Resource: https://rummagene.com/

Genes (113):
ABCC5, ACTR3B, ANGEL2, ANK2, APEH, ARF4, ARHGEF10L, ARID1A, ARIH2, ATP6V1F, B4GALT2, BDH1, BRWD1, CDCA7L, CDH6, CENPL, CEP170, CHD5, CHMP2B, CIART, CLIP2, COPS4, CREG1, DHX30, DHX36,
DPPA4, DSTYK, EIF2AK1, EIF3I, EYA3, FBXL5, FCGR2A, FCGR2B, FCGR2C, FCHO2, FNDC5, FUBP1, GIGYF1, GLMN, GNAI1, GNPAT, GPBP1L1, HACD2, HSPA13, HUNK, ICA1, IFITM2, IFITM3, ING2, ING3,
INPP5B, JAZF1, KCTD8, KDM5B, KIT, LARS2, LEPROT, LMO4, LRWD1, MECOM, METAP1, MFN1, MITF, NAA15, NDUFS4, NES, NKIRAS1, NRAS, NRDC, PDPN, PEX14, PLRG1, POLR3GL, PSMB2, PSMB4,
PTN, PTPRU, PUSL1, RAB6B, REPIN1, RFC1, RHCE, RHD, RIMS3, RPL11, RPL36, SASS6, SLC12A7, SLC50A1, SRP9, SRPK2, SSBP1, TACC3, TADA2B, TAF13, TAF1A, TAF6, TAMM41, TFDP2, THAP3,
THUMPD3, TRANK1, TRAPPC13, TRIM60, TRMT1L, TUSC2, TWF2, UBP1, ULK4, USP24, VOPP1, WDR70, YTHDC1

Set: PMC8390679-41467 2021 25186 MOESM5 ESM.xlsx-KDM5B-Unnamed 5 KDM5B
Study: PMC8390679
